Compounds and their targets, DrugCentral
Organism: Streptococcus pyogenes

cefditoren pivoxil: Penicillin-binding protein (dacA; enzyme)
